Gene list: CDK1
Organism: Homo sapiens
Source: Harmonizome dataset KEA Substrates of Kinases
Set type: kinase
Association: substrate-kinase associations from low-throughput or high-throughput phosphoproteomics data
Measurement: association by data aggregation
cyclin-dependent kinase 1. The protein encoded by this gene is a member of the Ser/Thr protein kinase family. This protein is a catalytic subunit of the highly conserved protein kinase complex known as M-phase promoting factor (MPF), which is essential for G1/S and G2/M phase transitions of eukaryotic cell cycle. Mitotic cyclins stably associate with this protein and function as regulatory subunits. The kinase activity of this protein is controlled by cyclin accumulation and destruction through the cell cycle. The phosphorylation and dephosphorylation of this protein also play important regulatory roles in cell cycle control. Alternatively spliced transcript variants encoding different isoforms have been found for this gene. [provided by RefSeq, Mar 2009] (NCBI Entrez Gene Database, 983)
Link: http://www.ncbi.nlm.nih.gov/gene/983

Genes (537):
AAK1, ABCB9, ABL1, ABLIM1, ACLY, ADCY6, ADD1, AFDN, AFF4, AHNAK, AKT1S1, AMPH, ANAPC1, ANAPC4, ANK1, ANK2, ANLN, APBA2, APLP2, APP, APPL1, AR, ARFGAP1, ARHGEF12, ASPH,
ASXL2, ATN1, ATXN2L, AURKA, BAD, BAG3, BARD1, BCL2, BCL2L11, BCL7C, BCLAF1, BCR, BIN1, BIRC5, BIRC6, BLM, BORA, BPTF, BRCA1, BRCA2, BUB1, BUB1B, CACNA1G, CACNB2, CACNB4,
CACNG2, CALD1, CANX, CARHSP1, CASKIN1, CASP8, CASP9, CBFA2T2, CCNB1, CCNB1IP1, CCNT2, CDC16, CDC20, CDC23, CDC25A, CDC25B, CDC25C, CDC27, CDC5L, CDC7, CDCA5, CDK1, CDK12, CDK13, CDK16,
CDK7, CEBPA, CEBPB, CEP43, CEP55, CHAF1B, CHEK1, CHEK2, CHTF18, CIC, CKAP2, CLASP2, CLASRP, CNOT4, COASY, CREM, CRKL, CRYAA, CSNK2A1, CSNK2B, CTNNA2, CTPS1, CTR9, CTTN, CUX1,
CXADR, DAB1, DBN1, DCP1A, DCTN1, DCTN6, DCX, DDIT3, DDX23, DDX3X, DDX42, DES, DHX29, DHX9, DIAPH1, DIDO1, DLG1, DLGAP5, DMAP1, DNM1, DNM1L, DNM2, DNMT1, DPYSL2, DUSP1,
DUT, DYNC1LI1, E2F1, ECT2, EEF1D, EEF2, EEF2K, EFHD2, EGFR, EIF4EBP1, ELAVL1, ELF1, EMSY, EP400, EPB41, EPB41L1, EPB41L2, EPN1, EPS15, ERBIN, ERCC6L, ESPL1, ESR1, ESRRA, EVPL,
EXO1, EZH2, FADD, FAM193A, FANCA, FANCG, FBXO38, FEN1, FIP1L1, FLII, FLNA, FOSL2, FOXK2, FOXM1, FOXO1, FUBP1, FZR1, GABBR1, GAPVD1, GBF1, GFAP, GIGYF2, GJA1, GMIP, GMPS,
GOLGA2, GRB10, GRIN2A, GRM5, GRSF1, GYS1, H1-1, H1-4, HELB, HIF1A, HMGA1, HMGA2, HMGCS1, HMGN5, HNRNPD, HNRNPK, HNRNPUL1, HOMEZ, HSPB8, ID2, IFNAR2, IGSF9B, IKBKB, IL16, INCENP,
ING1, IREB2, IRS1, IRS2, ISL2, ITPR1, JUND, KAT5, KAT7, KCNB1, KCNE1, KDM4B, KDM5A, KDM6A, KHDRBS1, KIF11, KIF1B, KIF20B, KIF22, KIF2C, KLF16, KMT2A, KMT2D, KMT2E, KMT5A,
KRT18, KRT8, LAT, LATS1, LBR, LCP2, LDHA, LEF1, LGTN, LIG1, LIG3, LIMD1, LMNA, LMNB1, LMNB2, LRRC7, LYN, MAP1B, MAP1S, MAP2, MAP2K1, MAP4, MAP4K4, MAP7, MAPK10,
MAPK6, MAPK8, MAPK8IP1, MAPK8IP3, MAPKAPK2, MAPT, MARCKS, MBP, MCL1, MCM3, MCM4, MCTS1, MDC1, MDM4, MED1, MEF2A, MEF2C, MIER1, MKI67, MN1, MPLKIP, MUC1, MYB, MYBBP1A, MYBL2,
MYC, MYCBP2, MYOD1, NAGK, NASP, NCAM1, NCAPD2, NCAPG, NCK2, NCOA1, NCOA3, NCOR2, NDEL1, NEDD1, NEFH, NELFA, NES, NEUROD1, NF1, NFATC2, NFATC3, NFIB, NFRKB, NIFK, NINL,
NME1, NME2, NME2P1, NOC2L, NOLC1, NOTCH2, NPM1, NR5A1, NSFL1C, NUCKS1, NUCLEOLIN, NUMA1, NUP210, NUP214, NUP50, NUP98, NUSAP1, ODF2, OGFR, ORC1, ORC6, OSBPL11, PACS1, PAICS, PAK1,
PAK1IP1, PAK5, PAK6, PALLD, PALM, PARD3, PBK, PCDH1, PCF11, PCLO, PCYT1A, PDIA3, PDLIM4, PDS5B, PHACTR1, PHC3, PHF12, PHF8, PI4KB, PIK3C2A, PIK3C3, PIP5K1C, PITPNM1, PKMYT1, PKN1,
PKN2, PKP4, PLEC, PLEKHA6, PLXNA2, PNISR, POC5, POFUT4, POGZ, POLR1G, POLR2A, POU2F1, PPARGC1A, PPFIA1, PPFIA3, PPP1CA, PPP1R1A, PPP1R1B, PPP2R1A, PPP2R1B, PPP4R2, PRC1, PRDM2, PRDX1, PRKAB1,
PRP4K, PTBP2, PTH1R, PTHLH, PTPN1, PTPN2, PTTG1, PTTG2, PYCR2, RAB1A, RAB4A, RAB5B, RACGAP1, RAD9A, RANBP10, RANBP2, RANGAP1, RAP1GAP, RARA, RB1, RBBP5, RBBP6, RBBP8, RBM6, RCC1,
REPS2, RERE, RFC1, RGCC, RGPD3, RGPD4, RGPD5, RGPD6, RGPD8, RPA2, RPAP1, RPRD1B, RPS3, RPS6KA3, RPS6KA4, RPS6KB1, RPTOR, RRM2, RSL1D1, RUNX1, RUNX2, RXRA, SAMHD1, SCML2, SCN4A,
SEC16A, SF3B1, SFSWAP, SGTA, SIRT1, SIRT2, SKIC2, SLBP, SLC9A1, SMARCAD1, SMARCC1, SMARCC2, SMTN, SNAP91, SNRNP70, SNTA1, SNW1, SON, SORBS1, SOS1, SP1, SPAST, SPEN, SPIB, SPTBN1,
SQSTM1, SRC, SRCIN1, SREBF1, SRRM1, SRRM2, SRRT, SRSF2, SRSF5, SRSF9, SSBP4, SSR1, STIM1, STIP1, STMN1, STMN2, STUB1, SUPT5H, SYN1, SYN3, TAF2, TAF3, TAL1, TAOK1, TCF20,
TCOF1, TERF1, TEX14, TFPT, TH, TK1, TLE2, TLE3, TLE4, TMEM245, TMPO, TNFRSF1B, TOP1, TOP2A, TOP2B, TP53, TP53BP1, TP73, TPP1, TPR, TPX2, TRA2B, TRERF1, TSC1, TSSC4,
TUBB, U2AF2, U2SURP, UBA1, UBAP2L, UBE2A, UBE2I, UBR1, UBXN2B, UGDH, UIMC1, UNC13B, UNG, USP1, USP10, USP14, USP16, USP19, USP20, VCPIP1, VIM, WEE1, WRNIP1, XPO6, YTHDC1,
ZBTB21, ZBTB7A, ZC3H11A, ZC3HC1, ZEB1, ZFP36, ZFPM1, ZHX1, ZMYM3, ZNF335, ZNF516, ZYX
